Organism: Homo sapiens
Source: MSigDB 2026.2.Hs, Human Phenotype Ontology

Members (13):
AFF4, GJA5, GJA8, HACE1, HOXB1, KIDINS220, MECR, PORCN, RAB3A, RNH1, SCN8A, TBX1, TRAPPC11

Gene list: HP_HETEROPHORIA
Heterophoria. Heterophorias are latent deviations that are controlled by fusion. In certain circumstances (specific visual tasks, fatigue, illness, etc.), fusion can no longer be maintained and decompensation occurs. []
Exact source: HP:0032011
